GO term: osmosensory signaling pathway
Species: Candida albicans SC5314
Database: Gene Ontology annotations
Description: The series of molecular signals initiated in response to osmotic change.
Identifier: GO:0007231
Synonyms: osmolarity sensing; osmolarity sensing signaling pathway; osmolarity sensing signalling pathway; osmosensory signal transduction; osmosensory signalling pathway; signal transduction during osmotic stress
Parent terms: is a intracellular signal transduction; is a cellular response to osmotic stress
Child terms with annotated genes: osmosensory signaling pathway via Sho1 osmosensor (2); osmosensory signaling via phosphorelay pathway (3)
Aspect: biological process
Evidence codes: IBA biological aspect of ancestor; ISA sequence alignment

Genes annotated directly (2):
- HOG1 (mitogen-activated protein kinase): involved in, IBA
- RCK2 (serine/threonine protein kinase): acts upstream of or within, ISA PMID:18625027

Further genes annotated to more specific terms (5):
SLN1, YPD1, MSB2, NIK1, SSU81
